Organism: Rattus norvegicus
Source: miEAA, GO Annotations indirect mature

microRNAs (6):
- rno-miR-146a-5p
- rno-miR-29a-3p
- rno-miR-34a-3p
- rno-miR-23a-3p
- rno-miR-34a-5p
- rno-miR-27a-3p

microRNA set: negative regulation of cardiac muscle hypertrophy (GO:0010614)
